# intracellular calcium ion homeostasis (GO:0006874)

Organism: Rattus norvegicus
Source: miEAA, GO Annotations indirect mature

microRNAs (6):
rno-miR-1-3p, rno-miR-15b-5p, rno-miR-16-5p, rno-miR-190a-5p, rno-miR-27b-3p, rno-miR-34a-5p
